# Bromosulfophthalein

Organism: Homo sapiens
Source: DSigDB
Evidence: text mining of abstracts

Genes named with it (4):
- ABCC2 (ATP binding cassette subfamily C member 2): PMID 21466809, 21431887, 22324395, 22324395, 23059797, 23059797
- CDT1 (chromatin licensing and DNA replication factor 1): PMID 21466809, 22925079, 22925079, 20360302, 22808947, 20628435
- NFKBIL1 (NFKB inhibitor like 1): PMID 23920221, 20079461, 20079461, 20406852, 20406852, 21642393
- SLCO2B1 (solute carrier organic anion transporter family member 2B1): PMID 22986710, 24393554, 22021325, 20406852, 21642393, 23121773
